# Megacystis-Microcolon-Intestinal Hypoperistalsis Syndrome 1

Organism: Homo sapiens
Source: Rat Genome Database disease ontology annotations
Evidence codes: IAGP association of genotype and phenotype

Genes annotated directly (1):
- MYLK (myosin light chain kinase): IAGP from ClinVar; IAGP from OMIM; IAGP from ClinVar PMID:21055718; 4 more

Identifier: DOID:9000719
Synonyms: MEGACYSTIS, MICROCOLON, HYPOPERISTALSIS SYNDROME; MMIHS1
Parent terms: is a megacystis-microcolon-intestinal hypoperistalsis syndrome
